Organism: Homo sapiens
Source: Harmonizome dataset NURSA Protein Complexes
Set type: protein complex
Association: protein-protein complex associations by identification of protein in complex recovered using IP-MS
Measurement: protein complex by immuno-precipitation followed by mass spectrometry

Genes (78):
EEF1A2 SAV1 KDM1A HSPA9 ROCK2 HSPD1 TUBB HSPA2 RASSF1 CAPRIN1 TOP2A DSG1 RASSF5 PAK2 STK3 PAK3 HDAC1 HSPA8 VIM TUBB2A LIMA1 RPS27A TARDBP MAP1S STK4
LMNA ACTG1 DLAT YAP1 HRNR NUMA1 TKT EEF1A1 PARP1 ROCK1 RASSF4 HSP90AA1 DSP HNRNPA0 ACTC1 PHF21A HSPA1B ACAP2 DDB1 USP28 PCBP1 CLIP1 RUVBL2 RASSF2 CAD
BICD2 CLTC DLST HSPA6 TUBA3E HSPA5 TUBA1B SRRM2 TUBB4B KIF11 CSTA RASSF3 TOP2B C4B RBM25 HSP90AB1 NFAT5 TXN EPRS1 HSPA1L HSPB1 H2BC10 GTF3C2 PCBP2 RCOR1
RPLP0 TUBA1C FASN

Set: BL2204 (STK3)
